Organism: Gallus gallus
Source: Gene Ontology annotations
Aspect: biological process
Evidence codes: IBA biological aspect of ancestor; IEA electronic annotation

Genes annotated directly (2):
- KBTBD13 (kelch repeat and BTB domain containing 13): involved in, IBA
- KCNJ2 (Potassium inwardly rectifying channel subfamily J member 2): involved in, IEA

GO term: relaxation of skeletal muscle
A process in which the extent of skeletal muscle tissue contraction is reduced. Muscle relaxation involves the removal of calcium from the cytoplasm to the sarcoplasmic reticulum lumen through the action of Ca2+ ATPases.
Identifier: GO:0090076
Parent terms: is a relaxation of muscle
